Primidone
Homo sapiens, Harmonizome dataset DrugBank Drug Targets

A pyrimidone that is dihydropyrimidine-4,6(1H,5H)-dione substituted by an ethyl and a phenyl group at position 5. It is used as an anticonvulsant for treatment of various types of seizures. (Chemical Entities of Biological Interest Ontology, CHEBI_8412)

Link: http://www.drugbank.ca/drugs/DB00794
Set type: drug
Association: protein-drug associations by manual literature curation
Measurement: association by literature curation

Genes (23):
CHRNA4 CHRNA7 CYP2B6 CYP2C19 CYP2C8 GABRA1 GABRA2 GABRA3 GABRA4 GABRA5 GABRA6 GABRB1 GABRB2 GABRB3 GABRD GABRE GABRG1 GABRG2 GABRG3 GABRP GABRQ GRIA2 GRIK2
